succinate-CoA ligase (GDP-forming) activity
Homo sapiens, Gene Ontology annotations

Catalysis of the reaction: GTP + succinate + CoA = GDP + succinyl-CoA + phosphate.

Identifier: GO:0004776
Parent terms: is a succinate-CoA ligase activity
Aspect: molecular function
Evidence codes: EXP inferred from experiment; IBA biological aspect of ancestor; IEA electronic annotation; NAS non-traceable author statement

Genes annotated directly (2):
- SUCLG1 (succinate-CoA ligase GDP/ADP-forming subunit alpha): enables, EXP PMID:40108300; IEA; IBA
- SUCLG2 (succinate-CoA ligase GDP-forming subunit beta): enables, EXP PMID:40108300; NAS PMID:9765291; IEA; IBA

Complexes and other annotated entities (1):
- Mitochondrial succinyl-CoA synthetase complex, GTP-specific variant: enables, NAS PMID:32627745
